POU6F1 (POU class 6 homeobox 1)
Homo sapiens, DoRothEA, low-confidence levels D and E

Confidence scale: A (highest, curated) to E (lowest, predicted from motifs or co-expression)

Confidence E, positive mode of regulation (999):
AAGAB, ABCA10, ABCA9, ABCC4, ABTB1, ACBD4, ACD, ACO2, ADAM11, ADAM33, ADAMTS10, ADARB1, ADCY2, ADCY4, ADD1, ADGRE2, ADGRF5, ADH1A, AGAP3, AGBL3, AHSA2P, AIFM1, AKAP17A, AKAP8L, AKT2,
AMT, AMY2B, ANAPC16, ANAPC2, ANGPTL6, ANKDD1A, ANKK1, ANKLE2, ANKMY1, ANKRD10, ANKRD13D, ANKRD23, ANKRD34A, ANKRD36B, ANKRD6, ANKS3, ANKZF1, AP2A2, AP3B1, APBB1, APH1B, API5, ARAP3, ARF6, ARGLU1,
ARHGAP17, ARHGAP33, ARHGAP44, ARHGEF1, ARHGEF17, ARHGEF25, ARHGEF40, ARHGEF6, ARID5A, ARMC3, ARMCX4, ARPP21, ARVCF, ASIC3, ASMTL, ASPRV1, ASXL1, ATF6B, ATF7IP2, ATN1, ATOSA, ATP11C, ATP12A, ATP1B2, ATP5F1B,
ATP5MC3, ATP5PB, ATP6V1A, ATP6V1D, ATXN3, AZI2, B4GALNT1, BAZ1A, BBS4, BBS5, BCAS4, BCL6, BEGAIN, BEND5, BEND7, BFAR, BICRAL, BPNT1, BRF1, BRME1, BRSK1, BRWD3, C12orf57, C16orf86, C19orf18,
C1GALT1, C1QBP, C1QTNF4, CA11, CACNB1, CADM2, CALR, CAMKK2, CAPN6, CAPRIN2, CAPS, CARINH, CARNS1, CASC3, CASTOR3P, CBX7, CCDC116, CCDC149, CCDC17, CCDC174, CCDC180, CCDC183, CCDC40, CCDC47, CCDC92,
CCHCR1, CCNB1IP1, CCND2, CCNH, CCNL2, CCR10, CCS, CCT5, CD14, CD320, CDAN1, CDC42, CDC7, CDHR4, CDK11A, CDK13, CDK9, CDS1, CEACAM19, CENATAC, CENPT, CEP131, CEP164, CEP95, CERS5,
CFAP410, CFAP58, CFAP91, CFLAR, CHIC1, CHP1, CHRD, CIC, CIZ1, CLASRP, CLEC17A, CLEC2B, CLEC7A, CLK3, CLPB, CLTC, CMTR1, CMYA5, CNIH3, CNRIP1, CNTN1, COG1, COL16A1, COL6A1, COL6A2,
COL9A3, COLQ, COMP, COPB2, COPG1, COQ10A, CORO2B, COX10, COX5A, COX7B, CPED1, CPNE1, CROCC, CRTAP, CRTC1, CRTC2, CRY2, CSAD, CSNK1E, CSNK2B, CSTF2T, CTC1, CTDSP1, CTSF, CUEDC1,
CXXC1, CYCS, CYGB, CYP2E1, CYP51A1, CYS1, CYTH3, CZIB, DBI, DCAF8, DCLK2, DCUN1D2, DCUN1D4, DDOST, DDX51, DEDD, DEFB113, DEFB114, DEFB119, DENND2A, DENND3, DENND6B, DHCR24, DHPS, DHRS12,
DHX15, DICER1, DIP2C, DIPK1B, DKK3, DLAT, DLD, DMPK, DNAH10OS, DNAJC18, DNHD1, DNM1, DOCK6, DONSON, DPH1, DPH7, DPP3, DPP7, DPT, DPY19L2, DRC5, DRD4, DSCAML1, DST, DTX3,
DVL1, DVL2, DVL3, DXO, DZIP1, DZIP1L, EBF4, EDEM2, EFCC1, EFEMP2, EFS, EGFL8, EID2B, EIF4ENIF1, ELAC2, EML4, ENDOV, ENGASE, ENO1, ENO2, ERCC3, EVL, EXD3, EXOSC10, EZH1,
FADS3, FAHD2A, FAHD2B, FAM110B, FAM120B, FAM131A, FAM184A, FAM193A, FAM193B, FAM216A, FAM219A, FAM228B, FAM229A, FAM240A, FBRSL1, FBXL2, FBXO17, FBXO31, FBXO44, FBXO7, FBXW4, FCER1A, FDFT1, FH, FIGN,
FITM2, FKBP6, FKBP8, FLT3LG, FLYWCH1, FNBP1, FNBP4, FNDC5, FUT2, FXYD1, FXYD7, FYB1, FYRD1, FZR1, GABBR1, GAS6, GATAD1, GATAD2B, GDI1, GDPD3, GDPD5, GFI1, GGT7, GHDC, GHITM,
GIGYF1, GIT1, GJB6, GLI4, GNB3, GNB5, GNG7, GNL1, GNRH1, GOLGA8H, GOLGA8J, GOLGA8M, GOLGA8N, GOLGA8O, GOLGA8R, GPR162, GPR173, GPR52, GPRASP1, GPS2, GPSM1, GRAMD1A, GRIK1, GRIK2, GRK2,
GRK5, GSKIP, GSR, GSTM2, GTF2IRD2, GTF2IRD2B, GUSB, HABP4, HAUS5, HAUS7, HCCS, HDAC5, HDAC7, HGSNAT, HINFP, HINT3, HIPK4, HMGCR, HMGCS1, HNRNPA1L2, HPX, HRC, HRH2, HSD17B14, HSD17B3,
HSD17B4, HSF1, HSF4, HSPA12A, HSPA4, HSPA9, HSPB2, HYI, HYOU1, ICA1L, IDH1, IDS, IDUA, IFFO1, IFI44, IFT122, IFT140, IFT172, IL11RA, ILF2, ILKAP, IMMT, INAFM1, INCA1, INF2,
ING5, INPP5B, INPPL1, INTS11, INTS6, IQSEC1, IRF3, IRX4, ISCU, ISYNA1, ITIH4, JAKMIP3, KANSL3, KAT14, KAT8, KCNA3, KCNMB4, KCNQ4, KCTD13, KCTD7, KDELR2, KIAA0753, KIAA1328, KIAA1755, KIF7,
KIR2DS3, KIR2DS4, KIZ, KLB, KLC1, KLHDC1, KLHL22, KRABD3, KRT23, KRTAP6-3, L3MBTL1, LAMA5, LAMB2, LARP6, LAS1L, LCAT, LDB1, LDLRAD2, LEKR1, LEMD2, LENG8, LEO1, LGI4, LHFPL6, LIMS2,
LIPI, LMBR1L, LMF1, LMF2, LRCH3, LRIF1, LRP2BP, LRRC37B, LRRC70, LRRC75B, LRSAM1, LTBP3, LTBP4, LUC7L, LUC7L3, LYRM9, LZTS2, LZTS3, MACROD1, MACROD2, MAF1, MAFK, MAN2A2, MAP1LC3A, MAP3K10,
MAP3K12, MAP3K3, MAP4K2, MAPK11, MAPK12, MAPK8IP3, MARCHF11, MARCHF9, MARS2, MAST2, MAU2, MCRIP1, MDC1, MDH2, ME3, MECP2, MED22, MEF2B, MEIOB, METTL22, MFSD12, MIB2, MICU3, MIR1915HG, MLLT1,
MLLT6, MMS19, MOB2, MOV10, MPDU1, MPV17L, MPZ, MRNIP, MROH8, MRPL15, MRPL19, MRPL3, MRPS28, MRPS35, MSANTD2, MTA1, MTCH2, MTERF2, MTHFD2L, MUS81, MUTYH, MXRA8, MYEF2, MYH4, MYH7B,
MYO15B, N4BP2L1, NAA20, NAALADL1, NACAD, NBL1, NDUFB3, NDUFB6, NDUFS1, NEIL1, NENF, NFATC4, NFKBIL1, NISCH, NLGN2, NLGN3, NLN, NLRP1, NME1, NOP10, NOP53, NOVA1, NPEPL1, NPHP3, NPIPA1,
NPIPA3, NPIPB3, NPIPB4, NPIPB5, NPR2, NR2C1, NRBP2, NRF1, NRN1, NSDHL, NSF, NSMCE4A, NT5C3B, NTN5, NUMBL, NXPH1, NXPH3, OBSL1, ODAPH, OGDH, OGFR, OR4L1, OR52N4, OR5B12, OR5K2,
OR7C2, ORMDL2, OSBPL1A, OSBPL5, OSGEP, OTUD5, OVGP1, OXER1, P3H3, P4HB, P4HTM, PACS1, PACS2, PAGR1, PAICS, PAK6, PALLD, PALM, PARP16, PARP6, PBX4, PBXIP1, PCBP4, PCCB, PCDHB9,
PCED1A, PCED1B, PCGF3, PCIF1, PCNX2, PCOTH, PDE8A, PDE9A, PDHA1, PDIA3, PDIA6, PEAR1, PELI2, PELI3, PFDN4, PFDN5, PGAM1, PGBD1, PHACTR2, PHB1, PHF1, PHF19, PHF2, PHF21A, PHLDB1,
PHLDB3, PIAS3, PIWIL2, PIWIL4, PJVK, PKD1, PKHD1, PKN1, PKNOX2, PLCG1, PLD2, PLEKHB2, PLEKHH2, PLGLB1, PLIN3, PLPPR2, PLXNC1, PML, PNPLA7, POFUT2, POGZ, POLA2, POLM, POLR2F, POMT1,
POPDC2, PORCN, PPFIBP2, PPIB, PPIF, PPM1M, PPP1R12A, PPP1R12C, PPP1R3F, PPP1R8, PRAM1, PRCD, PRDX1, PRDX3, PRELID3A, PREP, PRKD2, PRKRIP1, PRMT6, PRPF3, PRR14, PRR16, PRRT1, PRRT2, PRSS45P,
PRSS53, PSMA5, PSMD1, PSMD14, PSME3, PTCH2, PTGS1, PTH2R, PTPRS, PTX4, PXN, QPRT, RAB10, RAB11FIP3, RAB34, RAB5IF, RABEP2, RAD23B, RADIL, RAF1, RANBP9, RARRES2, RASA3, RASA4, RASGRP2,
RBFOX1, RBFOX3, RBM47, RBM5, RBMS2, RBMS3, RBPMS, RDH16, REC8, REM1, RETNLB, RFNG, RGS11, RGS12, RGS22, RHBDF1, RHOQ, RHOT2, RIC3, RIMS2, RING1, RIPOR1, RLN1, RNASEH2C, RNF111,
RNF13, RNF146, RNF166, RNF215, RNF216, RNGTT, ROBO3, RPN1, RPN2, RRAGB, RTN1, RUBCN, RUSC2, RXRB, RYR2, S100A13, S100A9, S100PBP, SAFB2, SARM1, SARNP, SAXO4, SCAF4, SCARF2, SCMH1,
SCN7A, SDHB, SDHC, SDR39U1, SDR9C7, SEC23B, SEC31B, SEMA4C, SEMA6C, SENP1, SEPHS2, SEPTIN1, SEPTIN10, SERBP1, SERPINA1, SETDB2, SF1, SF3A2, SFI1, SFSWAP, SGF29, SGPP2, SGSM2, SH3GLB2, SHANK3,
SHC2, SHF, SHFL, SIDT2, SIGLEC10, SIN3B, SIRT3, SLC12A4, SLC1A7, SLC22A17, SLC23A2, SLC25A27, SLC25A28, SLC25A42, SLC25A5, SLC26A10P, SLC26A11, SLC26A3, SLC31A1, SLC35F1, SLC39A13, SLC4A5, SLC52A1, SLC5A12, SLC5A7,
SLC6A16, SLCO1A2, SLCO1B3, SLU7, SMARCD3, SMPD4, SNRNP70, SNRPN, SNTA1, SORBS3, SOSTDC1, SOX8, SPACA6, SPATA20, SPATA6, SPEG, SPG7, SPPL2B, SPTBN4, SRGAP2, SRGAP2B, SRPRB, SRSF5, SSBP4, SSH3,
ST3GAL3, ST6GALNAC6, STARD3, STARD9, STAT5B, STIMATE-MUSTN1, STK11, STKLD1, STX1B, SULT1A1, SUN1, SYCP2L, SYNDIG1L, SYNGR1, TAFAZZIN, TARS3, TBC1D17, TBC1D2B, TBKBP1, TBX19, TCEA2, TCF25, TCF7L1, TCIRG1, TDRP,
TENT4A, TFAP2E, TFEB, TGFB1I1, TGM5, THAP3, THAP7, THPO, TIMP2, TJAP1, TJP2, TLCD5, TLE2, TLE5, TMBIM6, TMC1, TMED2, TMED9, TMEM178A, TMEM200B, TMEM221, TMEM236, TMEM240, TMEM26, TMEM31,
TMEM44, TMEM8B, TMEM91, TMX4, TNFRSF14, TNFSF12, TNK2, TNNC2, TNNI3K, TNRC6C, TNS2, TPCN1, TPSG1, TRAF1, TRAF5, TREX2, TRIM22, TRIM3, TRIM39, TRIM73, TRIOBP, TRIP10, TRPC1, TSHZ3, TSNARE1,
TSPAN4, TSPOAP1, TSPYL2, TTC21A, TTC32, TTLL3, TTYH2, TUB, TUBA1B, TUBA1C, TUBB4B, TUBG2, TVP23A, TXN, TXNDC17, TXNRD2, TYK2, UACA, UBA7, UBAP1, UBAP1L, UBE2D3, UBXN1, UCK1, UCKL1,
ULK1, UNK, UPB1, UQCRC2, UQCRFS1, URGCP, USP11, USP20, VAMP2, VAMP4, VAT1, VDAC1, VEGFB, VIPR2, VPS4A, VWCE, WBP1, WDHD1, WDR45, WDR91, WTIP, XAB2, XRCC3, YIPF4, YJU2B,
YPEL3, YWHAB, YWHAE, YY1AP1, ZBTB46, ZC3H12B, ZC3H6, ZCCHC14, ZCCHC18, ZCWPW1, ZDHHC1, ZDHHC5, ZFAND2B, ZFP2, ZFP28, ZFTA, ZMAT1, ZMIZ2, ZMYND8, ZNF133, ZNF224, ZNF25, ZNF251, ZNF266, ZNF316,
ZNF333, ZNF34, ZNF358, ZNF362, ZNF383, ZNF394, ZNF48, ZNF483, ZNF496, ZNF517, ZNF519, ZNF529, ZNF540, ZNF541, ZNF559, ZNF566, ZNF76, ZNF783, ZNF83, ZNF853, ZNF875, ZPLD1, ZRSR2, ZSCAN18
